Organism: Homo sapiens
Source: Harmonizome dataset HMDB Metabolites of Enzymes
Set type: metabolite
Association: protein-metabolite associations by manual literature curation
Measurement: association by literature curation

Genes (34):
- LIPG (lipase G, endothelial type)
- CES1 (carboxylesterase 1)
- MTTP (microsomal triglyceride transfer protein)
- LPL (lipoprotein lipase)
- APOB (apolipoprotein B)
- DGAT1 (diacylglycerol O-acyltransferase 1)
- APOE (apolipoprotein E)
- CD36 (CD36 molecule (CD36 blood group))
- LIPA (lipase A, lysosomal acid type)
- MOGAT1 (monoacylglycerol O-acyltransferase 1)
- SLC27A1 (solute carrier family 27 member 1)
- LIPC (lipase C, hepatic type)
- APOC3 (apolipoprotein C3)
- MOGAT3 (monoacylglycerol O-acyltransferase 3)
- APOA4 (apolipoprotein A4)
- LIPE (lipase E, hormone sensitive type)
- PNPLA4 (patatin like domain 4, phospholipase and triacylglycerol lipase)
- PNLIPRP2 (pancreatic lipase related protein 2 (gene/pseudogene))
- CPT1B (carnitine palmitoyltransferase 1B)
- CPT1A (carnitine palmitoyltransferase 1A)
- APOA5 (apolipoprotein A5)
- MGLL (monoglyceride lipase)
- APOA1 (apolipoprotein A1)
- CEL (carboxyl ester lipase)
- DGAT2 (diacylglycerol O-acyltransferase 2)
- MOGAT2 (monoacylglycerol O-acyltransferase 2)
- CETP (cholesteryl ester transfer protein)
- PLB1 (phospholipase B1)
- P4HB (prolyl 4-hydroxylase subunit beta)
- CPT2 (carnitine palmitoyltransferase 2)
- LIPF (lipase F, gastric type)
- PNPLA3 (patatin like domain 3, 1-acylglycerol-3-phosphate O-acyltransferase)
- PNLIPRP1 (pancreatic lipase related protein 1)
- PNLIP (pancreatic lipase)

Gene list: TG(18:1(9Z)/24:1(15Z)/18:1(9Z))
Link: http://www.hmdb.ca/metabolites/HMDB49981
